aging variant
Caenorhabditis elegans, WormEnrichr library Phenotype AutoRIF Predicted zscore

Set type: genes predicted for the term from their co-expression with genes already linked to it

Genes (200):
comt-4 hxk-1 wago-1 let-765 marc-3 rig-4 nos-1 vsra-1 meg-1 F26G1.1 gpd-1 cyld-1 nasp-2 alh-2 pqn-59 inx-22 F31F6.3 npp-8 athp-2 pie-1 gpd-4 F26F2.7 athp-1 F35G2.1 aakg-4
Y45G5AM.9 rev-3 egg-4 cpg-1 Y9C9A.16 tbx-36 rict-1 slfl-5 mre-11 ule-1 lea-1 C06A1.4 sinh-1 ent-5 znf-236 oma-2 M01H9.3 crml-1 mex-1 gyg-2 Y69A2AR.1 abi-1 Y39A3CL.4 egg-3 thn-2
sumv-1 Y52B11A.8 ztf-20 neg-1 hop-1 F14D7.2 mex-6 clh-3 meg-3 gla-3 mtm-3 F15B9.6 arrd-11 W05F2.3 scpr-1 dcap-2 F23D12.2 Y48G1C.8 dgk-4 sel-8 gon-14 kin-18 sel-5 trcs-1 hil-1
deps-1 F22E5.17 pod-1 era-1 cup-14 gld-4 dock-11 gsox-1 pole-1 sqv-5 puf-5 meg-4 sms-1 hrde-1 allo-1 memi-2 maco-1 ced-1 orc-1 gld-3 dut-1 meg-2 W06B4.1 snf-6 C17E7.4
mes-1 tmem-131 lem-3 pgap-1 ubr-5 gldi-3 R10E4.11 puf-6 C50E3.12 spr-2 W02D7.5 nte-1 srgp-1 fcho-1 cdr-3 lex-1 ima-2 jmjd-2 D1086.9 F18A1.7 par-3 Y6E2A.4 cbd-1 cec-10 W03C9.2
M151.7 pup-2 fnip-2 ttc-17 zif-1 C50F2.2 unc-71 osta-3 F55G1.7 F33E11.3 pqn-20 suco-1 inpp-4B szy-4 num-1 gldi-2 pzf-1 F31F6.2 acs-13 clx-1 M106.2 W07E11.1 ptr-2 sur-2 R07E4.5
mrp-4 ubxn-6 supr-1 tbc-2 fbxa-170 unc-40 ergo-1 oops-1 ari-1.4 ZK688.5 R04D3.3 Y73B3A.1 kin-4 kel-20 mom-2 F31F6.1 picc-1 hmp-2 arid-1 B0511.12 F56C9.10 puf-7 spn-4 C50E3.5 Y65B4BL.3
apr-1 ptc-1 D1044.6 mex-5 dhs-26 lat-1 usip-1 Y48G1A.2 nhr-274 trcs-2 T23B12.6 nhr-76 larp-5 gex-5 mig-5 Y61A9LA.1 zyg-11 atg-9 hrpu-1 sup-17 H39E23.3 pnk-1 efr-3 C08F8.3 K09E3.7
